# positive regulation of prostaglandin biosynthetic process

Organism: Homo sapiens
Source: Gene Ontology annotations
Aspect: biological process
Evidence codes: IDA direct assay; IEA electronic annotation; IGI genetic interaction; IMP mutant phenotype; ISS sequence or structural similarity; NAS non-traceable author statement

Any process that activates or increases the frequency, rate or extent of the chemical reactions and pathways resulting in the formation of prostaglandin.

Genes annotated directly (9):
- AVP (arginine vasopressin): involved in, IEA
- AVPR1A (arginine vasopressin receptor 1A): involved in, IEA
- CD74 (CD74 molecule): involved in, IMP (occurs in chondrocyte; has input prostaglandin E2) PMID:24569872
- EDN1 (endothelin 1): acts upstream of, IDA PMID:9492062
- EDN2 (endothelin 2): acts upstream of, IDA PMID:9492062
- IL1B (interleukin 1 beta): involved in, IGI with RNAcentral:URS0000424278_9606 (occurs in astrocyte; has input PTGS2; part of response to interleukin-1; part of positive regulation of inflammatory response) PMID:29384235
- PLA2G3 (phospholipase A2 group III): involved in, IDA PMID:23624557; IEA
- PLAA (phospholipase A2 activating protein): involved in, ISS; IEA
- PTGS2 (prostaglandin-endoperoxide synthase 2): involved in, NAS PMID:20448152; IEA

Identifier: GO:0031394
Synonyms: positive regulation of prostaglandin anabolism; positive regulation of prostaglandin biosynthesis; positive regulation of prostaglandin formation; positive regulation of prostaglandin synthesis; up regulation of prostaglandin biosynthetic process; up-regulation of prostaglandin biosynthetic process
Parent terms: is a regulation of prostaglandin biosynthetic process; is a positive regulation of unsaturated fatty acid biosynthetic process
Regulates: positively regulates prostaglandin biosynthetic process
